Phenotype: Abnormal heart morphology
Species: Homo sapiens
Database: Human Phenotype Ontology gene annotations
Description: Any structural anomaly of the heart.
Identifier: HP:0001627
Synonyms: Abnormality of cardiac morphology; Abnormality of the heart; Abnormally shaped heart; Cardiac abnormality; Cardiac anomalies; Cardiac anomaly
Parent terms: is a Abnormal cardiovascular system morphology
Child terms with annotated genes: Abnormal myocardium morphology (648); Cardiomegaly (151); Abnormal heart valve morphology (384); Abnormal cardiac septum morphology (848); Abnormal pericardium morphology (87); Abnormal cardiac ventricle morphology (788); Hypoplastic ventricle (58); Abnormal endocardium morphology (67); Abnormal anatomic location of the heart (157); Abnormal cardiac atrium morphology (610); Abnormal spatial orientation of the cardiac segments (135); Abnormal connection of the cardiac segments (295); Congenital malformation of the right heart (104); Abnormal cardiomyocyte morphology (18); Congenital malformation of the left heart (54); Neoplasm of the heart (15); Abnormal cardiac magnetic resonance imaging finding (2)
Further genes annotated only to more specific terms: 1396

Genes with this phenotype in their diseases (270):
- ABCC8: Isolated permanent neonatal diabetes mellitus (ORPHA:99885, frequent); Transient neonatal diabetes mellitus (ORPHA:99886, occasional)
- ACTA1: Congenital fiber-type disproportion myopathy (ORPHA:2020, occasional)
- ADA2: Diamond-Blackfan anemia (ORPHA:124, occasional)
- ADNP (activity dependent neuroprotector homeobox): ADNP-related multiple congenital anomalies - intellectual disability - autism spectrum disorder (OMIM:615873, occasional)
- AFF4: Cognitive impairment-coarse facies-heart defects-obesity-pulmonary involvement-short stature-skeletal dysplasia syndrome (ORPHA:444077, frequent)
- ALG1: ALG1-CDG (ORPHA:79327, occasional)
- ALG9: ALG9-CDG (ORPHA:79328, frequent); Gillessen-Kaesbach-Nishimura syndrome (OMIM:263210, 6/8)
- APC2: Sotos syndrome (ORPHA:821, occasional)
- ARID1A: Coffin-Siris syndrome (ORPHA:1465, frequent)
- ARID1B: Coffin-Siris syndrome (ORPHA:1465, frequent)
- ARID2: Coffin-Siris syndrome (ORPHA:1465, frequent)
- ARL6: Bardet-Biedl syndrome (ORPHA:110, occasional)
- ATN1: congenital hypotonia, epilepsy, developmental delay, and digital anomalies (OMIM:618494, very rare)
- ATRX: X-linked alpha-thalassemia-intellectual disability syndrome (ORPHA:847, occasional)
- AUTS2: Autism spectrum disorder due to AUTS2 deficiency (ORPHA:352490, occasional)
- BBIP1: Bardet-Biedl syndrome (ORPHA:110, occasional)
- BBS1: Bardet-Biedl syndrome (ORPHA:110, occasional)
- BBS10: Bardet-Biedl syndrome (ORPHA:110, occasional)
- BBS12: Bardet-Biedl syndrome (ORPHA:110, occasional)
- BBS2: Bardet-Biedl syndrome (ORPHA:110, occasional)
- BBS4 (Bardet-Biedl syndrome 4): Bardet-Biedl syndrome (ORPHA:110, occasional)
- BBS5 (Bardet-Biedl syndrome 5): Bardet-Biedl syndrome (ORPHA:110, occasional)
- BBS7: Bardet-Biedl syndrome (ORPHA:110, occasional)
- BBS9: Bardet-Biedl syndrome (ORPHA:110, occasional)
- BMPR1A (bone morphogenetic protein receptor type 1A): Juvenile polyposis of infancy (ORPHA:79076, occasional)
- BRWD1: Primary ciliary dyskinesia (ORPHA:244, occasional)
- CCDC39: Primary ciliary dyskinesia (ORPHA:244, occasional)
- CCDC40: Primary ciliary dyskinesia (ORPHA:244, occasional)
- CCNO: Primary ciliary dyskinesia (ORPHA:244, occasional)
- CDC42: Takenouchi-Kosaki syndrome (ORPHA:487796, frequent)
- CDON: Midline interhemispheric variant of holoprosencephaly (ORPHA:93926, occasional); Lobar holoprosencephaly (ORPHA:93924, occasional); Alobar holoprosencephaly (ORPHA:93925, occasional); 1 more
- CEP19: Bardet-Biedl syndrome (ORPHA:110, occasional)
- CEP290: Bardet-Biedl syndrome (ORPHA:110, occasional)
- CFAP221: Primary ciliary dyskinesia (ORPHA:244, occasional)
- CFAP298: Primary ciliary dyskinesia (ORPHA:244, occasional)
- CFAP300: Primary ciliary dyskinesia (ORPHA:244, occasional)
- CFAP418: Bardet-Biedl syndrome (ORPHA:110, occasional)
- CFAP74: Primary ciliary dyskinesia (ORPHA:244, occasional)
- CHST14 (carbohydrate sulfotransferase 14): Musculocontractural Ehlers-Danlos syndrome (ORPHA:2953, occasional)
- CLXN: Primary ciliary dyskinesia (ORPHA:244, occasional)
- COG7: COG7-CDG (ORPHA:79333, frequent)
- COL25A1: Neurogenic arthrogryposis multiplex congenita (ORPHA:1143, occasional)
- CPLANE1: Orofaciodigital syndrome type 6 (ORPHA:2754, occasional)
- CREBBP: Rubinstein-Taybi syndrome due to 16p13.3 microdeletion (ORPHA:353281, frequent); Menke-Hennekam syndrome (ORPHA:592574, occasional); Rubinstein-Taybi syndrome due to CREBBP mutations (ORPHA:353277, frequent)
- CRIPTO (cripto, EGF-CFC family member): Midline interhemispheric variant of holoprosencephaly (ORPHA:93926, occasional); Lobar holoprosencephaly (ORPHA:93924, occasional); Alobar holoprosencephaly (ORPHA:93925, occasional); 1 more
- DAW1: Primary ciliary dyskinesia (ORPHA:244, occasional)
- DCHS1: Cerebrofacioarticular syndrome (ORPHA:314679, occasional)
- DISP1: Midline interhemispheric variant of holoprosencephaly (ORPHA:93926, occasional); Lobar holoprosencephaly (ORPHA:93924, occasional); Alobar holoprosencephaly (ORPHA:93925, occasional); 1 more
- DLK1: Kagami-Ogata syndrome due to maternal 14q32.2 hypermethylation (ORPHA:254534, occasional); Temple syndrome due to paternal 14q32.2 microdeletion (ORPHA:254525, occasional)
- DLL1: Midline interhemispheric variant of holoprosencephaly (ORPHA:93926, occasional); Lobar holoprosencephaly (ORPHA:93924, occasional); Alobar holoprosencephaly (ORPHA:93925, occasional); 1 more
- DNAAF1 (dynein axonemal assembly factor 1): Primary ciliary dyskinesia (ORPHA:244, occasional)
- DNAAF11: Primary ciliary dyskinesia (ORPHA:244, occasional)
- DNAAF19: Primary ciliary dyskinesia (ORPHA:244, occasional)
- DNAAF2: Primary ciliary dyskinesia (ORPHA:244, occasional)
- DNAAF3: Primary ciliary dyskinesia (ORPHA:244, occasional)
- DNAAF4: Primary ciliary dyskinesia (ORPHA:244, occasional)
- DNAAF5 (dynein axonemal assembly factor 5): Primary ciliary dyskinesia (ORPHA:244, occasional)
- DNAAF6: Primary ciliary dyskinesia (ORPHA:244, occasional)
- DNAH1: Primary ciliary dyskinesia (ORPHA:244, occasional)
- DNAH11: Primary ciliary dyskinesia (ORPHA:244, occasional)
- DNAH5: Primary ciliary dyskinesia (ORPHA:244, occasional)
- DNAH7: Primary ciliary dyskinesia (ORPHA:244, occasional)
- DNAH9: Primary ciliary dyskinesia (ORPHA:244, occasional)
- DNAI1: Primary ciliary dyskinesia (ORPHA:244, occasional)
- DNAI2: Primary ciliary dyskinesia (ORPHA:244, occasional)
- DNAJB13 (DnaJ heat shock protein family (Hsp40) member B13): Primary ciliary dyskinesia (ORPHA:244, occasional)
- DNAJC21: Shwachman-Diamond syndrome (ORPHA:811, occasional)
- DNAL1: Primary ciliary dyskinesia (ORPHA:244, occasional)
- DPF2: Coffin-Siris syndrome (ORPHA:1465, frequent)
- DRC1: Primary ciliary dyskinesia (ORPHA:244, occasional)
- DRC2: Primary ciliary dyskinesia (ORPHA:244, occasional)
- DRC4: Primary ciliary dyskinesia (ORPHA:244, occasional)
- DSE: Musculocontractural Ehlers-Danlos syndrome (ORPHA:2953, occasional)
- DYRK1A: DYRK1A-related intellectual disability syndrome due to 21q22.13q22.2 microdeletion (ORPHA:268261, very rare)
- EBP: MEND syndrome (ORPHA:401973, occasional)
- EFL1: Shwachman-Diamond syndrome (ORPHA:811, occasional)
- EHMT1: Kleefstra syndrome due to a point mutation (ORPHA:261652, frequent)
- EP300: Rubinstein-Taybi syndrome due to EP300 haploinsufficiency (ORPHA:353284, frequent)
- ERGIC1: Neurogenic arthrogryposis multiplex congenita (ORPHA:1143, occasional)
- FAM149B1: Orofaciodigital syndrome type 6 (ORPHA:2754, occasional)
- FANCA: Fanconi anemia complementation group A (OMIM:227650)
- FANCD2: Fanconi anemia complementation group D2 (OMIM:227646)
- FANCE: Fanconi anemia complementation group E (OMIM:600901)
- FAT4: Cerebrofacioarticular syndrome (ORPHA:314679, occasional)
- FGF8: Midline interhemispheric variant of holoprosencephaly (ORPHA:93926, occasional); Lobar holoprosencephaly (ORPHA:93924, occasional); Alobar holoprosencephaly (ORPHA:93925, occasional); 1 more
- FGFR1: Lobar holoprosencephaly (ORPHA:93924, occasional); Semilobar holoprosencephaly (ORPHA:220386, occasional)
- FGFR2: Saethre-Chotzen syndrome (OMIM:101400); Saethre-Chotzen syndrome (ORPHA:794, occasional)
- FGFR3: Saethre-Chotzen syndrome (ORPHA:794, occasional)
- FLNA: Frontometaphyseal dysplasia (ORPHA:1826, frequent)
- FOXH1: Midline interhemispheric variant of holoprosencephaly (ORPHA:93926, occasional); Lobar holoprosencephaly (ORPHA:93924, occasional); Alobar holoprosencephaly (ORPHA:93925, occasional); 1 more
- FOXJ1 (forkhead box J1): Primary ciliary dyskinesia (ORPHA:244, occasional)
- FOXP1: FOXP1 Syndrome (ORPHA:391372, frequent)
- FRAS1: Fraser syndrome 1 (OMIM:219000)
- GAS1: Midline interhemispheric variant of holoprosencephaly (ORPHA:93926, occasional); Lobar holoprosencephaly (ORPHA:93924, occasional); Alobar holoprosencephaly (ORPHA:93925, occasional); 1 more
- GAS2L2: Primary ciliary dyskinesia (ORPHA:244, occasional)
- GATA1: Diamond-Blackfan anemia (ORPHA:124, occasional)
- GATA3: Hypoparathyroidism-sensorineural deafness-renal disease syndrome (ORPHA:2237, very rare)
- GCK: Isolated permanent neonatal diabetes mellitus (ORPHA:99885, frequent)
- GLI2: Midline interhemispheric variant of holoprosencephaly (ORPHA:93926, occasional); Lobar holoprosencephaly (ORPHA:93924, occasional); Alobar holoprosencephaly (ORPHA:93925, occasional); 1 more
- GLI3: Greig cephalopolysyndactyly syndrome (OMIM:175700, occasional)
- GRB10: Silver-Russell syndrome due to maternal uniparental disomy of chromosome 7 (ORPHA:96182, occasional)
- HACD1: Congenital fiber-type disproportion myopathy (ORPHA:2020, occasional)
- HEATR3: Diamond-Blackfan anemia (ORPHA:124, occasional)
- HNRNPK: Neurodevelopmental disorder-craniofacial dysmorphism-cardiac defect-skeletal anomalies syndrome due to a point mutation (ORPHA:453504, frequent); Neurodevelopmental disorder-craniofacial dysmorphism-cardiac defect-skeletal anomalies syndrome due to 9q21.3 microdeletion (ORPHA:352665, frequent)
- HSPG2: Dyssegmental dysplasia, Silverman-Handmaker type (ORPHA:1865, occasional)
- HYDIN: Primary ciliary dyskinesia (ORPHA:244, occasional)
- HYMAI: Transient neonatal diabetes mellitus (ORPHA:99886, occasional)
- IFT172: Bardet-Biedl syndrome (ORPHA:110, occasional)
- IFT27: Bardet-Biedl syndrome (ORPHA:110, occasional)
- IFT74: Bardet-Biedl syndrome (ORPHA:110, occasional)
- INS: Isolated permanent neonatal diabetes mellitus (ORPHA:99885, frequent)
- INTS1: neurodevelopmental disorder with cataracts, poor growth, and dysmorphic facies (OMIM:618571, 1/3)
- ITGA7: Congenital fiber-type disproportion myopathy (ORPHA:2020, occasional)
- ITPR1: spinocerebellar ataxia type 29 (OMIM:117360, 1/1)
- KCNJ11: Isolated permanent neonatal diabetes mellitus (ORPHA:99885, frequent); Transient neonatal diabetes mellitus (ORPHA:99886, occasional)
- KDM6A: Kabuki syndrome (ORPHA:2322, frequent)
- KIAA0753: Orofaciodigital syndrome type 6 (ORPHA:2754, occasional)
- KIF7: Orofaciodigital syndrome type 6 (ORPHA:2754, occasional)
- KMT2C: Kleefstra syndrome due to a point mutation (ORPHA:261652, frequent)
- KMT2D: Kabuki syndrome (ORPHA:2322, frequent)
- LEMD3: Isolated osteopoikilosis (ORPHA:166119, very rare)
- LMBRD1: Methylmalonic acidemia with homocystinuria type cblF (ORPHA:79284, frequent)
- LRPPRC: Congenital lactic acidosis, Saguenay-Lac-Saint-Jean type (ORPHA:70472, occasional)
- LRRC56 (leucine rich repeat containing 56): Primary ciliary dyskinesia (ORPHA:244, occasional)
- LZTFL1: Bardet-Biedl syndrome (ORPHA:110, occasional)
- MAP3K20: Congenital fiber-type disproportion myopathy (ORPHA:2020, occasional)
- MAP3K7: Frontometaphyseal dysplasia (ORPHA:1826, frequent)
- MCIDAS: Primary ciliary dyskinesia (ORPHA:244, occasional)
- MED12: FG syndrome 1 (OMIM:305450)
- MED13L: Developmental delay-facial dysmorphism syndrome due to MED13L deficiency (ORPHA:369891, occasional)
- MEG3: Kagami-Ogata syndrome due to maternal 14q32.2 hypermethylation (ORPHA:254534, occasional); Temple syndrome due to paternal 14q32.2 microdeletion (ORPHA:254525, occasional)
- MGAT2: MGAT2-CDG (ORPHA:79329, occasional)
- MID1: Opitz GBBB syndrome (ORPHA:2745, occasional)
- MKKS: Bardet-Biedl syndrome (ORPHA:110, occasional)
- MKS1: Bardet-Biedl syndrome (ORPHA:110, occasional)
- MMACHC: Methylmalonic acidemia with homocystinuria, type cblC (ORPHA:79282, occasional)
- MYCN (MYCN proto-oncogene, bHLH transcription factor): Feingold syndrome type 1 (ORPHA:391641, occasional)
- MYL2: Congenital fiber-type disproportion myopathy (ORPHA:2020, occasional)
- NEK10: Primary ciliary dyskinesia (ORPHA:244, occasional)
- NEU1: Juvenile sialidosis type 2 (ORPHA:93399, occasional); Congenital sialidosis type 2 (ORPHA:93400, occasional)
- NF1 (neurofibromin 1): Neurofibromatosis type 1 due to NF1 mutation or intragenic deletion (ORPHA:363700, frequent); 17q11 microdeletion syndrome (ORPHA:97685, frequent)
- NIPA1: 15q11.2 microdeletion syndrome (ORPHA:261183, occasional)
- NIPA2: 15q11.2 microdeletion syndrome (ORPHA:261183, occasional)
- NKX2-5 (NK2 homeobox 5): Deletion 5q35 syndrome (ORPHA:1627, very frequent)
- NME5: Primary ciliary dyskinesia (ORPHA:244, occasional)
- NME8: Primary ciliary dyskinesia (ORPHA:244, occasional)
- NODAL: Midline interhemispheric variant of holoprosencephaly (ORPHA:93926, occasional); Lobar holoprosencephaly (ORPHA:93924, occasional); Alobar holoprosencephaly (ORPHA:93925, occasional); 1 more
- NPHP1: Bardet-Biedl syndrome (ORPHA:110, occasional)
- NPPA: Isolated atrial standstill (ORPHA:1344, frequent)
- NSD1 (nuclear receptor binding SET domain protein 1): Sotos syndrome (ORPHA:821, occasional); Deletion 5q35 syndrome (ORPHA:1627, very frequent)
- NSDHL: CHILD syndrome (ORPHA:139, occasional)
- ODAD1 (outer dynein arm docking complex subunit 1): Primary ciliary dyskinesia (ORPHA:244, occasional)
- ODAD2: Primary ciliary dyskinesia (ORPHA:244, occasional)
- ODAD3: Primary ciliary dyskinesia (ORPHA:244, occasional)
- ODAD4: Primary ciliary dyskinesia (ORPHA:244, occasional)
- OFD1: orofaciodigital syndrome I (OMIM:311200); Primary ciliary dyskinesia (ORPHA:244, occasional); Orofaciodigital syndrome type 6 (ORPHA:2754, occasional)
- PAH: Maternal phenylketonuria syndrome (ORPHA:2209, very frequent)
- PBX1: congenital anomalies of kidney and urinary tract syndrome with or without hearing loss, abnormal ears, or developmental delay (OMIM:617641, very rare)
- PDE6D: Orofaciodigital syndrome type 6 (ORPHA:2754, occasional)
- PDX1: Isolated permanent neonatal diabetes mellitus (ORPHA:99885, frequent)
- PEX5: peroxisome biogenesis disorder 2A (Zellweger) (OMIM:214110)
- PIGT: Intellectual disability-seizures-hypophosphatasia-ophthalmic-skeletal anomalies syndrome (ORPHA:369837, frequent)
- PIGV: hyperphosphatasia with impaired intellectual development syndrome 1 (OMIM:239300)
- PLAGL1: Transient neonatal diabetes mellitus (ORPHA:99886, occasional)
- PLCH1: Alobar holoprosencephaly (ORPHA:93925, occasional)
- PLEC: PLEC-related intermediate epidermolysis bullosa simplex without extracutaneous involvement (ORPHA:79401)
- PLXND1: Common arterial trunk (ORPHA:3384, very frequent)
- POGZ: White-Sutton syndrome (ORPHA:468678, very rare)
- PORCN: Focal dermal hypoplasia (ORPHA:2092, occasional)
- PPP2R5D: Houge-Janssens syndrome type 1 (ORPHA:457279, occasional)
- PTCH1: Midline interhemispheric variant of holoprosencephaly (ORPHA:93926, occasional); Lobar holoprosencephaly (ORPHA:93924, occasional); Alobar holoprosencephaly (ORPHA:93925, occasional); 1 more
- PTEN: Juvenile polyposis of infancy (ORPHA:79076, occasional)
- PUF60 (poly(U) binding splicing factor 60): 8q24.3 microdeletion syndrome (ORPHA:508488, frequent)
- PURA: Severe neonatal hypotonia-seizures-encephalopathy syndrome due to 5q31.3 microdeletion (ORPHA:314655, occasional)
- RAC1: Microcephaly-corpus callosum and cerebellar vermis hypoplasia-facial dysmorphism-intellectual disability syndrome (ORPHA:500159, frequent)
- RAD51C: Fanconi anemia complementation group O (OMIM:613390)
- RAI1: PMP22-RAI1 contiguous gene duplication syndrome (ORPHA:477817, frequent); Smith-Magenis syndrome (ORPHA:819, frequent); Smith-Magenis syndrome (OMIM:182290)
- RECQL4: Baller-Gerold syndrome (OMIM:218600)
- RERE: RERE-related neurodevelopmental syndrome (ORPHA:494344, frequent)
- RLIM: intellectual disability, X-linked 61 (OMIM:300978, very rare)
- ROR2: autosomal recessive Robinow syndrome (OMIM:268310, 4/22)
- RPGR: Primary ciliary dyskinesia (ORPHA:244, occasional)
- RPL11: Diamond-Blackfan anemia (ORPHA:124, occasional)
- RPL15 (ribosomal protein L15): Diamond-Blackfan anemia (ORPHA:124, occasional)
- RPL18: Diamond-Blackfan anemia (ORPHA:124, occasional)
- RPL26: Diamond-Blackfan anemia (ORPHA:124, occasional)
- RPL27: Diamond-Blackfan anemia (ORPHA:124, occasional)
- RPL31 (ribosomal protein L31): Diamond-Blackfan anemia (ORPHA:124, occasional)
- RPL35: Diamond-Blackfan anemia (ORPHA:124, occasional)
- RPL35A (ribosomal protein L35a): Diamond-Blackfan anemia (ORPHA:124, occasional)
- RPL5: Diamond-Blackfan anemia (ORPHA:124, occasional)
- RPL8: Diamond-Blackfan anemia (ORPHA:124, occasional)
- RPL9: Diamond-Blackfan anemia (ORPHA:124, occasional)
- RPS10: Diamond-Blackfan anemia (ORPHA:124, occasional)
- RPS15A: Diamond-Blackfan anemia (ORPHA:124, occasional)
- RPS17: Diamond-Blackfan anemia (ORPHA:124, occasional)
- RPS19: Diamond-Blackfan anemia (ORPHA:124, occasional)
- RPS20 (ribosomal protein S20): Diamond-Blackfan anemia (ORPHA:124, occasional)
- RPS24: Diamond-Blackfan anemia (ORPHA:124, occasional)
- RPS26: Diamond-Blackfan anemia (ORPHA:124, occasional)
- RPS27: Diamond-Blackfan anemia (ORPHA:124, occasional)
- RPS28: Diamond-Blackfan anemia (ORPHA:124, occasional)
- RPS29: Diamond-Blackfan anemia (ORPHA:124, occasional)
- RPS7: Diamond-Blackfan anemia (ORPHA:124, occasional)
- RSPH1: Primary ciliary dyskinesia (ORPHA:244, occasional)
- RSPH3: Primary ciliary dyskinesia (ORPHA:244, occasional)
- RSPH4A: Primary ciliary dyskinesia (ORPHA:244, occasional)
- RSPH9: Primary ciliary dyskinesia (ORPHA:244, occasional)
- RTL1: Kagami-Ogata syndrome due to maternal 14q32.2 hypermethylation (ORPHA:254534, occasional); Temple syndrome due to paternal 14q32.2 microdeletion (ORPHA:254525, occasional)
- SBDS: Shwachman-Diamond syndrome (ORPHA:811, occasional)
- SCAPER: Bardet-Biedl syndrome (ORPHA:110, occasional)
- SCLT1 (sodium channel and clathrin linker 1): Bardet-Biedl syndrome (ORPHA:110, occasional)
- SCN5A (sodium voltage-gated channel alpha subunit 5): Isolated atrial standstill (ORPHA:1344, frequent)
- SCYL2: Neurogenic arthrogryposis multiplex congenita (ORPHA:1143, occasional)
- SDCCAG8 (SHH signaling and ciliogenesis regulator SDCCAG8): Bardet-Biedl syndrome (ORPHA:110, occasional)
- SELENON: Congenital fiber-type disproportion myopathy (ORPHA:2020, occasional)
- SETBP1 (SET binding protein 1): Schinzel-Giedion syndrome (ORPHA:798, frequent)
- SH2B1: Proximal 16p11.2 microdeletion syndrome (ORPHA:261197, occasional)
- SHH: Midline interhemispheric variant of holoprosencephaly (ORPHA:93926, occasional); Lobar holoprosencephaly (ORPHA:93924, occasional); Alobar holoprosencephaly (ORPHA:93925, occasional); 1 more
- SIN3A: 15q24 microdeletion syndrome (ORPHA:94065, occasional)
- SIX3: Midline interhemispheric variant of holoprosencephaly (ORPHA:93926, occasional); Lobar holoprosencephaly (ORPHA:93924, occasional); Alobar holoprosencephaly (ORPHA:93925, occasional); 1 more
- SKIC2: Trichohepatoenteric syndrome (ORPHA:84064, occasional)
- SKIC3: Trichohepatoenteric syndrome (ORPHA:84064, occasional)
- SLC25A24: Fontaine progeroid syndrome (OMIM:612289, 3/5)
- SLC35A2: SLC35A2-CDG (ORPHA:356961, occasional)
- SLC7A7: Lysinuric protein intolerance (ORPHA:470, occasional)
- SMAD3 (SMAD family member 3): Aneurysm-osteoarthritis syndrome (ORPHA:284984, occasional)
- SMARCA4: Coffin-Siris syndrome (ORPHA:1465, frequent)
- SMARCB1: intellectual disability, autosomal dominant 15 (OMIM:614608); Coffin-Siris syndrome (ORPHA:1465, frequent)
- SMARCC2: Coffin-Siris syndrome (ORPHA:1465, frequent)
- SMARCD1: Coffin-Siris syndrome (ORPHA:1465, frequent)
- SMARCE1: Coffin-Siris syndrome (ORPHA:1465, frequent)
- SMC1A: Semilobar holoprosencephaly (ORPHA:220386, occasional)
- SNRPN (small nuclear ribonucleoprotein polypeptide N): Prader-Willi syndrome due to translocation (ORPHA:177907, occasional)
- SON: ZTTK syndrome (ORPHA:500150, occasional)
- SOX11: Coffin-Siris syndrome (ORPHA:1465, frequent)
- SOX4: Coffin-Siris syndrome (ORPHA:1465, frequent)
- SOX9: campomelic dysplasia (OMIM:114290)
- SPAG1: Primary ciliary dyskinesia (ORPHA:244, occasional)
- SPEF2: Primary ciliary dyskinesia (ORPHA:244, occasional)
- STAG2: Alobar holoprosencephaly (ORPHA:93925, occasional); Semilobar holoprosencephaly (ORPHA:220386, occasional)
- STAT3: Isolated permanent neonatal diabetes mellitus (ORPHA:99885, frequent)
- STIL: Midline interhemispheric variant of holoprosencephaly (ORPHA:93926, occasional); Lobar holoprosencephaly (ORPHA:93924, occasional); Alobar holoprosencephaly (ORPHA:93925, occasional); 1 more
- STK36: Primary ciliary dyskinesia (ORPHA:244, occasional)
- TCOF1: Treacher Collins syndrome 1 (OMIM:154500)
- TCTN3: Orofaciodigital syndrome type 6 (ORPHA:2754, occasional)
- TGIF1: Midline interhemispheric variant of holoprosencephaly (ORPHA:93926, occasional); Lobar holoprosencephaly (ORPHA:93924, occasional); Alobar holoprosencephaly (ORPHA:93925, occasional); 1 more
- THOC6: THOC6-related developmental delay-microcephaly-facial dysmorphism syndrome (ORPHA:363444, frequent)
- TKT: Transketolase deficiency (ORPHA:488618, very frequent)
- TMEM126B: mitochondrial complex I deficiency, nuclear type 29 (OMIM:618250)
- TMEM216: Orofaciodigital syndrome type 6 (ORPHA:2754, occasional)
- TMEM231: Orofaciodigital syndrome type 6 (ORPHA:2754, occasional)
- TOPORS: Orofaciodigital syndrome type 6 (ORPHA:2754, occasional)
- TPM2: Congenital fiber-type disproportion myopathy (ORPHA:2020, occasional)
- TPM3: Congenital fiber-type disproportion myopathy (ORPHA:2020, occasional)
- TRIM32: Bardet-Biedl syndrome (ORPHA:110, occasional)
- TSR2: Diamond-Blackfan anemia (ORPHA:124, occasional)
- TTC12 (tetratricopeptide repeat domain 12): Primary ciliary dyskinesia (ORPHA:244, occasional)
- TTC8: Bardet-Biedl syndrome (ORPHA:110, occasional)
- TUBG1: 15q11.2 microdeletion syndrome (ORPHA:261183, occasional)
- TWIST1: Saethre-Chotzen syndrome (OMIM:101400); Saethre-Chotzen syndrome (ORPHA:794, occasional)
- VPS33A: Mucopolysaccharidosis-like syndrome with congenital heart defects and hematopoietic disorders (ORPHA:505248, frequent)
- WAC: Facial dysmorphism-developmental delay-behavioral abnormalities syndrome due to 10p11.21p12.31 microdeletion (ORPHA:284169, very frequent)
- WDPCP: Bardet-Biedl syndrome (ORPHA:110, occasional)
- ZEB2: Mowat-Wilson syndrome (OMIM:235730, 193/332); Mowat-Wilson syndrome due to a ZEB2 point mutation (ORPHA:261552, frequent); Mowat-Wilson syndrome due to monosomy 2q22 (ORPHA:261537, frequent)
- ZFP57: Transient neonatal diabetes mellitus (ORPHA:99886, occasional)
- ZIC2: Midline interhemispheric variant of holoprosencephaly (ORPHA:93926, occasional); Lobar holoprosencephaly (ORPHA:93924, occasional); Alobar holoprosencephaly (ORPHA:93925, occasional); 1 more
- ZMYM3: intellectual developmental disorder, X-linked 112 (OMIM:301111, 1/1)
- ZMYND10: Primary ciliary dyskinesia (ORPHA:244, occasional)
- ZNF462 (zinc finger protein 462): Weiss-Kruszka Syndrome (ORPHA:502430, occasional)

Genes in whose patients this phenotype was looked for and not seen (12):
- JUP : Naxos disease (OMIM:601214, 0/5)
- RNU5B-1 : neurodevelopmental disorder with seizures and joint laxity (OMIM:621302, 0/7)
- THAP11 (THAP domain containing 11): Methylmalonic Aciduria and Homocystinuria, cblL Type (OMIM:620940, 0/1)
- ARID1A : intellectual disability, autosomal dominant 14 (OMIM:614607, 0/1)
- RNU2-2 : developmental and epileptic encephalopathy 119 (OMIM:621304, 0/6)
- FGF4 : Short-Rib Thoracic Dysplasia 22 without Polydactyly (OMIM:621260, 0/2)
- ITGAV (integrin subunit alpha V): immune dysregulation, neurodevelopmental defects, and colitis (OMIM:621375, 0/2)
- ERCC1 (ERCC excision repair 1, endonuclease non-catalytic subunit): cerebrooculofacioskeletal syndrome 4 (OMIM:610758, 0/1)
- CSNK2A1 (casein kinase 2 alpha 1): Okur-Chung neurodevelopmental syndrome (OMIM:617062, 0/5)
- JKAMP : neurodevelopmental disorder with seizures and impaired intellectual and language development (OMIM:621533, 0/10)
- TP63 : orofacial cleft 8 (OMIM:618149, 0/1)
- LMOD1 : megacystis-microcolon-intestinal hypoperistalsis syndrome 3 (OMIM:619362, 0/1)
